larval abdominal segment
Drosophila melanogaster, FlyBase phenotype annotations (phenotypic class, or the anatomical structure affected)

Any abdominal segment of the larva.

Identifier: FBbt:00001747
Parent terms: is a abdominal segment; is a larval segment; part of larval abdomen
Child terms with annotated genes: histoblast nest (11); abdominal ventral denticle belt (67); larval abdominal segment A1-7 (262); larval terminal segment (44); larval abdominal neuromere (8)

Genes whose perturbation gives this phenotype (6):
- Abd-B (Abdominal B): Abd-B<pAB713.hs> (anterior) PMID:8094700; Abd-B<pAB728.hs> (anterior) PMID:8094700
- rump (rumpelstiltskin): rump<1> (maternal effect) PMID:21752933
- lost (lost): lost<1> (maternal effect) PMID:21752933
- Poxn (Pox neuro): Poxn<70> (ectopic) PMID:11277402
- Kr (Kruppel): Kr<1> PMID:15131112
- Abd-B::Dfd: Abd-B::Dfd<pDM30hs> (anterior) PMID:8094700

Further genes annotated to more specific terms (282):
pon, unc-5, cdm, Stacl, stau, PlexB, numb, santa-maria, put, vah, Rho1, Mmp1, insc, prd, shot, KaiR1D, gt, Ca-alpha1D, DCP2, DENR, EndoGI, Fas3, iav, gcm, rho,
vg, D, cora, mir-8, vvl, CycE, pyr, por, pinta, Oli, SelR, E(z), Ptp52F, stc, Cdk5alpha, mam, bcd, for, Ino80, cype, syd, ninaE, dos, cnc, ttk,
bsd, Abi, Pc, nanos, frac, lmgA, mys, csw, rib, lola, Cdk1, GluRIIA, Dyb, pck, hkb, haf, smo, LanB1, sd, Egfr, bocks, egh, odd, wg, shg,
kon, Sema1a, Arl6IP1, Fmr1, lqf, daw, sxc, SH3PX1, atk, Nrg, mib2, koi, Mical, shi, sing, pdm2, sgg, beta4GalNAcTA, Cont, hop, DAAM, spi, Mon1, klar, Ge-1,
slp1, Mef2, robo1, babo, Gyc76C, ReepA, SCAR, Chro, org-1, ckn, gus, vn, kn, N, Poxm, tor, tin, drk, nau, Ptp69D, ham, ninaG, LIMK1, Stat92E, fog,
pros, ftz, salm, fs(2)mel4, ptc, tey, Sce, vari, Dsp1, tn, zfh1, tsh, Abl, Pdh, trh, ths, otk, ct, lmd, ab, Mp, mir-92b, Myb, btv, caps,
hth, arm, blow, ix, form3, barr, Lim3, mir-1, NT1, trol, eve, nej, fs(2)mel2, NetB, inaE, vnd, lms, Ostgamma, hh, hoip, zip, sns, vcg, pbl, en,
dpp, 14-3-3epsilon, Dr, Pkg21D, kermit, byn, spdo, Pka-R2, Cln7, Gli, l(3)88EFh, Hsc70-4, Rfx, Ndg, Con, l(3)neo38, pnt, gsb, hb, Cdk4, Pen, Nrx-IV, beat-Ia, tkv, scw,
Grip, Raf, slp2, Sec5, repo, trn, shakB, Sol1, trk, unc-104, btd, tup, ap, dpr10, cta, hry, Pcl, Sos, Sema2a, pav, esg, cher, foi, Git, nocte,
Lar, Ubx, Smn, tra2, comm, slou, Su(dpp)YE10, rictor, NetA, if, PlexA, Ras85D, nub, oc, nkd, brk, Gug, Amph, tsl, Dad, Tig, LanA, run, htl, RhoGAPp190,
dome, mbc, tum, Smox, tutl, Ptp99A, ato, EcR, tok, abd-A, Mmp2, sli, HGTX, ksr, spen, aos, myo, Pak, side, ph-p, Scm, east, Nlg2, dsh, rdhB,
Mad, ftz-f1, unc-13, drl, trio, gsb-n, aop
